Organism: Homo sapiens
Source: ChEA3 tissue library, fibroblast
Content: genes co-expressed with the factor in samples of this tissue

Co-expressed genes (300):
ADAM33, COL16A1, CNOT12, ADGRA2, LAMB2, MRC2, FBLN2, C1RL, ZCCHC24, TMEM119, ARHGEF25, NUMBL, PTK7, DAAM2, TWIST2, TNRC18, H6PD, CTDSP1, KANK2, PDGFRB, JDP2, OSBPL5, ST6GALNAC6, THBS2, TNS2,
OPLAH, UBXN6, NUCB1, LRP1, ATP8B2, C1R, HIC1, TBC1D2B, ZBTB47, B4GALT2, RXRA, ZNF358, SVEP1, STAT6, DMPK, CALCOCO1, EVC, GAS1, KIAA1614, TTC7A, LAMP1, LRRN4CL, SRC, SBNO2, CNTNAP1,
CD81, DNAJB2, SNX33, PKD1P1, HGSNAT, RP11-958N24.1, CBX7, FBLN1, COLEC12, BOC, NPIPA1, CTDSP2, PODN, VASN, MAN2B1, COL6A2, CUEDC1, CD99L2, TBC1D20, SLIT3, CUL7, COL1A2, AEBP1, RAB11FIP3, ADM,
ARHGEF40, KHNYN, MTSS2, ARAP1, AHRR, HDAC7, PLPP3, IGFBP4, ABL1, MXRA8, PLEKHM2, MICAL1, KIAA0930, PLXND1, LZTS2, MLLT6, SLC38A10, ARSA, CYBRD1, PAM, CTIF, METRNL, FKBP10, EML3, EMILIN1,
DNM1, SPEG, MEGF8, COL6A1, CHD3, MTCL1, RECK, WDTC1, ABCA2, NAGLU, SLC35E2B, CACNA1C, MYO1C, SH3GLB2, LOXL4, LAMA4, CERCAM, PKD1, PLEKHO2, MAN2B2, MLLT1, NFIX, C1S, TMEM240, PLCD3,
IL1R1, TNFSF12, TADA3, TLE5, LYNX1, NUMA1, AP2A2, CTSF, LTBP3, ZNF395, CPZ, PNMA8B, GAA, ADCY3, EHBP1L1, NRBP2, TBKBP1, MGAT1, HDAC5, FKBP9, VSTM4, BTBD2, KIRREL1, MYO1D, TGFBR3,
MAP3K12, MXRA5, KREMEN1, ADAMTS10, COL12A1, ZSWIM8, CEMIP, GOLGA8B, SLC66A2, ADGRD1, SNX9, RP11-1212A22.1, TBC1D9B, MIB2, CBLN3, PCOLCE, MMP2, PLXNB2, SH3GL1, VGLL3, IL11RA, C6orf89, ZNF316, PLXNA1, ALPK2,
ARHGEF2, PACS2, SIX5, SLC27A1, NDST1, FOSL2, TMEM200B, CTSZ, PTPRM, MEGF6, ANGPTL2, RPS6KA2, GRINA, FAM20C, LMOD1, HSPG2, APP, ZBTB22, ZBTB4, LRTM2, VSIR, PPP1R9B, CICP14, MAN2C1, HDAC10,
PCDHGC3, ALDH3B1, THNSL2, ADAMTS2, CIRBP, TNFRSF1A, RFNG, PLA2G6, WDR81, ACVRL1, CSF1, B3GNT9, EVA1B, SMARCA2, DPP7, TTLL3, KCTD11, RAB3IL1, RHOQ, AKT2, COL8A2, TIMP2, PPP1R12C, MKX, PRX,
AC138969.4, MASP1, NATD1, NOP53, IFT140, LOXL1, ESYT2, GABRE, TMEM129, RARA, SNX18, DAB2IP, AP2A1, SORBS3, FHIP2B, CYTH3, ASAP3, CLIP2, TSPOAP1, LSS, SERPINH1, INPPL1, EMILIN2, SLC49A3, CD151,
SREBF1, COL5A1, BAHCC1, USF2, GLIS2, TRAF7, PPL, VPS39, ZFAND3, CHPF2, ZC3H7B, LRP10, COL15A1, MTHFR, FAM20A, COL3A1, MAP3K6, EXOC7, CPXM2, DLST, SYDE1, FGFR1, RARG, EFEMP2, SELENON,
C10orf105, MBTPS1, RABGAP1, DCHS1, PIP5K1C, LAMC1, RNF187, ARHGEF11, PNPLA2, CDC42EP5, GPSM1, FKBP8, NPEPL1, FBXL7, CSNK1G2, MAPKAPK2, C15orf62, THRA, HHIPL1, ACAP3, SLC12A4, RING1, IER5L, LENG8, RXRB

Transcription factor: NFATC4 (nuclear factor of activated T cells 4)
